GO term: histone H3K18cr reader activity
Species: Gallus gallus
Database: Gene Ontology annotations
Description: A histone reader that recognizes a histone H3 crotonylated at lysine 18.
Identifier: GO:0140017
Parent terms: is a histone H3 reader activity
Aspect: molecular function
Evidence codes: IEA electronic annotation

Genes annotated directly (1):
- BRD3 (bromodomain containing 3): enables, IEA
